Relations of Homo sapiens PHF12 in curated interaction databases, through Pathway Commons

PHF12 interacts with ABCF2 (BioGRID) [PMID 26841866]; ABCG2 (BioGRID) [PMID 26841866]; AR (IntAct/BioGRID) [PMID 33640491]; ARID4B (BioGRID) [PMID 24981860]; ATP6V0D2 (IntAct/BioGRID) [PMID 32296183]; BAG2 (BioGRID) [PMID 26841866]; BCL11A (BioGRID) [PMID 24981860]; BPTF (BioGRID) [PMID 24981860]; BRCA1 (BioGRID) [PMID 22990118]; BRD8 (BioGRID) [PMID 24981860]; BRMS1L (BioGRID) [PMID 24981860]; BRPF3 (BioGRID) [PMID 31753913]; C17orf49 (BioGRID) [PMID 24981860]; CDK2AP1 (BioGRID) [PMID 24981860]; CHD3 (BioGRID) [PMID 24981860]; CHD5 (BioGRID) [PMID 24981860]; CHD9 (BioGRID) [PMID 26841866]; CIC (BioGRID) [PMID 29844126]; DNAJA3 (BioGRID) [PMID 26841866]; DPM1 (BioGRID) [PMID 26841866]; DYNLT1 (BioGRID) [PMID 28718761]; E2F1 (IntAct/BioGRID) [PMID 35140242]; ELF1 (IntAct/BioGRID) [PMID 35140242]; ELF2 (IntAct/BioGRID) [PMID 35140242]; ELF4 (IntAct/BioGRID) [PMID 35140242].
PHF12 interacts with ELK3 (IntAct/BioGRID) [PMID 35140242]; EMSY (IntAct/BioGRID) [PMID 24981860, 26496610, 26841866]; ESR1 (IntAct/BioGRID) [PMID 31527615]; ESR2 (BioGRID) [PMID 29509190]; ETS1 (IntAct/BioGRID) [PMID 35140242]; FEV (IntAct/BioGRID) [PMID 35140242]; GATAD1 (IntAct/BioGRID) [PMID 20850016, 24981860, 26496610, 26841866, 33961781, 35271311]; GATAD2B (BioGRID) [PMID 24981860]; GPATCH8 (BioGRID) [PMID 26841866]; GUSBP5 (BioGRID) [PMID 33961781]; H2BC21 (BioGRID) [PMID 35271311]; H3-4 (BioGRID) [PMID 20850016]; H3C1 (BioGRID) [PMID 36089195]; H3C10 (BioGRID) [PMID 36089195]; H3C11 (BioGRID) [PMID 36089195]; H3C12 (BioGRID) [PMID 36089195]; H3C2 (BioGRID) [PMID 36089195]; H3C3 (BioGRID) [PMID 36089195]; H3C4 (BioGRID) [PMID 36089195]; H3C6 (BioGRID) [PMID 36089195]; H3C7 (BioGRID) [PMID 36089195]; H3C8 (BioGRID) [PMID 36089195]; H4C1 (BioGRID) [PMID 30804502]; H4C11 (BioGRID) [PMID 30804502]; H4C12 (BioGRID) [PMID 30804502].
PHF12 interacts with H4C13 (BioGRID) [PMID 30804502]; H4C14 (BioGRID) [PMID 30804502]; H4C15 (BioGRID) [PMID 30804502]; H4C16 (BioGRID) [PMID 30804502]; H4C2 (BioGRID) [PMID 30804502]; H4C3 (BioGRID) [PMID 30804502]; H4C4 (BioGRID) [PMID 30804502]; H4C5 (BioGRID) [PMID 30804502]; H4C6 (BioGRID) [PMID 30804502]; H4C8 (BioGRID) [PMID 30804502]; H4C9 (BioGRID) [PMID 30804502]; HDAC1 (IntAct/BioGRID/HPRD) [PMID 11390640, 23752268, 26496610, 26841866, 28514442, 33961781 and 1 more]; HDAC2 (IntAct/BioGRID) [PMID 24981860, 26496610, 26841866]; HMGXB4 (BioGRID) [PMID 24981860]; HNF4A (IntAct/BioGRID) [PMID 35140242]; HSPB1 (BioGRID) [PMID 26841866]; KDM1A (BioGRID) [PMID 34709266]; KDM5A (IntAct/BioGRID) [PMID 24981860, 26496610, 26841866]; KLF12 (IntAct/BioGRID) [PMID 35140242]; KLF15 (IntAct/BioGRID) [PMID 35140242]; KLF16 (IntAct/BioGRID) [PMID 35140242]; KLF3 (IntAct/BioGRID) [PMID 35140242]; KLF5 (IntAct/BioGRID) [PMID 35140242]; KLF6 (IntAct/BioGRID) [PMID 35140242]; KLF8 (IntAct/BioGRID) [PMID 35140242].
PHF12 interacts with KLF9 (IntAct/BioGRID) [PMID 35140242]; LHX4 (IntAct/BioGRID) [PMID 35140242]; LIN28A (IntAct) [PMID 34816099]; LIN37 (BioGRID) [PMID 24981860]; LIN9 (BioGRID) [PMID 24981860]; MACROH2A1 (BioGRID) [PMID 26841866]; MBD2 (BioGRID) [PMID 24981860]; MDC1 (IntAct/BioGRID) [PMID 29656893]; MORF4L1 (IntAct/DIP/BioGRID/HPRD) [PMID 12391155, 17573780, 19553677, 20332121, 21440557, 22038470 and 8 more]; MORF4L2 (IntAct/BioGRID) [PMID 17573780, 20332121, 24981860, 26496610, 26841866, 28514442 and 1 more]; MRFAP1 (BioGRID) [PMID 24981860]; MRGBP (BioGRID) [PMID 24981860]; MTA2 (BioGRID) [PMID 24981860]; MTA3 (BioGRID) [PMID 24981860]; MYBL2 (BioGRID) [PMID 24981860]; MYC (IntAct/BioGRID) [PMID 35140242]; NFE2L1 (BioGRID) [PMID 26841866]; NFIX (IntAct/BioGRID) [PMID 35140242]; NFYC (IntAct/BioGRID) [PMID 35140242]; NR3C1 (BioGRID) [PMID 31182584]; NUP43 (BioGRID) [PMID 37689310]; PALB2 (BioGRID) [PMID 24981860]; PAX6 (IntAct/BioGRID) [PMID 35140242]; PHF21A (BioGRID) [PMID 34709266]; PPP1CC (BioGRID) [PMID 30344098].
PHF12 interacts with PWWP2A (BioGRID) [PMID 24981860]; QSER1 (BioGRID) [PMID 26841866]; RBBP4 (IntAct/BioGRID) [PMID 24981860, 33961781, 37689310]; RBBP7 (IntAct/BioGRID) [PMID 24981860, 26186194, 26496610, 26841866, 28514442, 33961781]; RBFOX1 (BioGRID) [PMID 26841866]; RBFOX2 (BioGRID) [PMID 26841866]; RCOR1 (BioGRID) [PMID 34709266]; S100A4 (IntAct/BioGRID) [PMID 26496610]; SAP30 (BioGRID) [PMID 11390640, 24981860]; SENP1 (BioGRID) [PMID 26841866]; SHANK3 (IntAct/BioGRID) [PMID 21653829]; SIN3A (BioGRID/HPRD) [PMID 11390640, 21440557]; SIN3B (IntAct/BioGRID) [PMID 24981860, 26496610, 26841866, 33961781]; SNRNP40 (BioGRID) [PMID 37689310]; SPICE1 (IntAct/BioGRID) [PMID 26496610]; SUDS3 (BioGRID) [PMID 24981860]; TIPARP (BioGRID) [PMID 35439318]; TOP3B (BioGRID) [PMID 35748872]; TUBA4A (BioGRID) [PMID 26841866]; TUBB8 (BioGRID) [PMID 26841866]; YY1 (IntAct/BioGRID) [PMID 35140242]; ZNF131 (BioGRID) [PMID 26841866]; ZNF143 (BioGRID) [PMID 26841866]; ZNF281 (BioGRID) [PMID 26841866]; ZNF335 (BioGRID) [PMID 26841866].